Gene list: PMC175791__F10
Species: Homo sapiens
Database: Harmonizome dataset PFOCR Pathway Figure Associations 2024
Description: Differential regulation of NFAT and SRF by the B cell receptor via a PLCG-Ca2+-dependent pathway (Pathway Figure Optical Character Recognition, )
Study: PMC175791
Link: https://pfocr.wikipathways.org/figures/PMC175791__F10.html
Set type: pathway
Association: protein-pathway associations extracted from figures in published literature
Measurement: association by literature curation

Genes (7):
BCR, BTK, CDC42, LYN, RHD, SRF, SYK
